# piebaldism

Organism: Homo sapiens
Source: Harmonizome dataset DISEASES Text-mining Gene-Disease Association Evidence Scores
Set type: disease
Association: gene-disease associations from automated text-mining of biomedical literature
Measurement: association by text-mining

OMIM mapping confirmed by DO. [SN]. (Human Disease Ontology, DOID_3263)

Genes (53):
CLEC11A, KITLG, SNAI2, KIT, MITF, PAX3, SPRED1, OCA2, TYR, EDNRB, EDN3, GRK4, NF1, TYRP1, THRSP, KLF10, PRDX5, MC1R, DGAT1, MECOM, ACACA, PDGFRA, LYST, SPRY1, SLC45A2,
NRGN, SEC23B, PAEP, SUCLG2, HPS1, ASS1, VASP, PPARGC1A, YY1, MFGE8, GAP43, LAMP2, PLEK, SOX10, SLC26A4, DCT, CXCR1, LIG3, TPH1, LAMP1, GC, GSN, ANK1, FGF2, CXCL1,
FASN, TEK, TNC
